Organism: Rattus norvegicus
Source: Gene Ontology annotations
Aspect: molecular function
Evidence codes: IEA electronic annotation

Genes annotated directly (1):
- Pigm (phosphatidylinositol glycan anchor biosynthesis, class M): enables, IEA

GO term: alpha-1,4-mannosyltransferase activity
Catalysis of the transfer of a mannose residue to an oligosaccharide, forming an alpha-(1->4) linkage.
Identifier: GO:0051751
Parent terms: is a mannosyltransferase activity
Child terms with annotated genes: dol-P-Man:GlcN-acyl-PI alpha-1,4-mannosyltransferase activity (1)
